LN18
Homo sapiens, Harmonizome dataset CCLE Cell Line Gene Mutation Profiles

Human brain, cerebrum; right temporal lobe, glioblastoma; glioma; grade IV cell line; established from a 65 years old white male. (BRENDA Tissue and Enzyme Source Ontology, BTO_0002005)

Set type: cell line
Association: gene-cell line associations by mutation of gene in cell line
Measurement: gene mutation by hybrid capture sequencing

Genes (120):
- CHD9 (chromodomain helicase DNA binding protein 9)
- CYP3A4 (cytochrome P450 family 3 subfamily A member 4)
- KAT6A (lysine acetyltransferase 6A)
- IL21R (interleukin 21 receptor)
- NCOA2 (nuclear receptor coactivator 2)
- GRIA3 (glutamate ionotropic receptor AMPA type subunit 3)
- MAML2 (mastermind like transcriptional coactivator 2)
- CSPG4 (chondroitin sulfate proteoglycan 4)
- PIK3CB (phosphatidylinositol-4,5-bisphosphate 3-kinase catalytic subunit beta)
- SPEN (spen family transcriptional repressor)
- CARD10 (caspase recruitment domain family member 10)
- SIK3 (SIK family kinase 3)
- TMEM123 (transmembrane protein 123)
- RIMS2 (regulating synaptic membrane exocytosis 2)
- EPHA6 (EPH receptor A6)
- FLI1 (Fli-1 proto-oncogene, ETS transcription factor)
- NCAM1 (neural cell adhesion molecule 1)
- LRP1B (LDL receptor related protein 1B)
- PDZRN4 (PDZ domain containing ring finger 4)
- TENM1 (teneurin transmembrane protein 1)
- ILK (integrin linked kinase)
- NLRP6 (NLR family pyrin domain containing 6)
- TEK (TEK receptor tyrosine kinase)
- NPR1 (natriuretic peptide receptor 1)
- EP300 (EP300 lysine acetyltransferase)
- MTMR11 (myotubularin related protein 11)
- CEP43 (centrosomal protein 43)
- SORL1 (sortilin related receptor 1)
- VDAC1 (voltage dependent anion channel 1)
- PKN3 (protein kinase N3)
- ASPH (aspartate beta-hydroxylase)
- ERCC2 (ERCC excision repair 2, TFIIH core complex helicase subunit)
- HNF1A (HNF1 homeobox A)
- PAFAH1B2 (platelet activating factor acetylhydrolase 1b catalytic subunit 2)
- MAML3 (mastermind like transcriptional coactivator 3)
- ACACB (acetyl-CoA carboxylase beta)
- FANCM (FA complementation group M)
- AKAP12 (A-kinase anchoring protein 12)
- INSRR (insulin receptor related receptor)
- NCOA3 (nuclear receptor coactivator 3)
- PTPN1 (protein tyrosine phosphatase non-receptor type 1)
- JAK3 (Janus kinase 3)
- PTPRC (protein tyrosine phosphatase receptor type C)
- CASP1 (caspase 1)
- NEK3 (NIMA related kinase 3)
- TP53 (tumor protein p53)
- TLK1 (tousled like kinase 1)
- GAK (cyclin G associated kinase)
- TAOK3 (TAO kinase 3)
- EPHA8 (EPH receptor A8)
- NR3C1 (nuclear receptor subfamily 3 group C member 1)
- LAMA1 (laminin subunit alpha 1)
- SIRT1 (sirtuin 1)
- EIF4E (eukaryotic translation initiation factor 4E)
- POU5F1B (POU class 5 homeobox 1B)
- SEMA3B (semaphorin 3B)
- TTN (titin)
- PBK (PDZ binding kinase)
- LRP6 (LDL receptor related protein 6)
- YWHAQ (tyrosine 3-monooxygenase/tryptophan 5-monooxygenase activation protein theta)
- TBX22 (T-box transcription factor 22)
- DNAH8 (dynein axonemal heavy chain 8)
- ADAM22 (ADAM metallopeptidase domain 22)
- ESR1 (estrogen receptor 1)
- NR1H2 (nuclear receptor subfamily 1 group H member 2)
- BMP4 (bone morphogenetic protein 4)
- BRCA2 (BRCA2 DNA repair associated)
- CLTCL1 (clathrin heavy chain like 1)
- PRKDC (protein kinase, DNA-activated, catalytic subunit)
- NEK4 (NIMA related kinase 4)
- IKZF1 (IKAROS family zinc finger 1)
- RPS6KA5 (ribosomal protein S6 kinase A5)
- NUP214 (nucleoporin 214)
- AFDN (afadin, adherens junction formation factor)
- KLK7 (kallikrein related peptidase 7)
- PAX3 (paired box 3)
- CNTN6 (contactin 6)
- VEGFC (vascular endothelial growth factor C)
- STK26 (serine/threonine kinase 26)
- RAPGEF2 (Rap guanine nucleotide exchange factor 2)
- MAP3K14 (mitogen-activated protein kinase kinase kinase 14)
- ETV1 (ETS variant transcription factor 1)
- ERN2 (endoplasmic reticulum to nucleus signaling 2)
- ROS1 (ROS proto-oncogene 1, receptor tyrosine kinase)
- GLG1 (golgi glycoprotein 1)
- NEK5 (NIMA related kinase 5)
- MAP3K5 (mitogen-activated protein kinase kinase kinase 5)
- BAG6 (BAG cochaperone 6)
- GCNT2 (glucosaminyl (N-acetyl) transferase 2 (I blood group))
- COQ8A (coenzyme Q8A)
- ADAM28 (ADAM metallopeptidase domain 28)
- ITPR1 (inositol 1,4,5-trisphosphate receptor type 1)
- HSPA1B (heat shock protein family A (Hsp70) member 1B)
- GUCY2C (guanylate cyclase 2C)
- IGF1R (insulin like growth factor 1 receptor)
- MAPK14 (mitogen-activated protein kinase 14)
- FOXP1 (forkhead box P1)
- FN1 (fibronectin 1)
- TNRC6B (trinucleotide repeat containing adaptor 6B)
- PIK3C2G (phosphatidylinositol-4-phosphate 3-kinase catalytic subunit type 2 gamma)
- PCDH15 (protocadherin related 15)
- WNK4 (WNK lysine deficient protein kinase 4)
- ROCK1 (Rho associated coiled-coil containing protein kinase 1)
- BUB1B (BUB1 mitotic checkpoint serine/threonine kinase B)
- MAP3K1 (mitogen-activated protein kinase kinase kinase 1)
- FGFR3 (fibroblast growth factor receptor 3)
- EPHA5 (EPH receptor A5)
- ADGRG4 (adhesion G protein-coupled receptor G4)
- ALPK2 (alpha kinase 2)
- CYSLTR2 (cysteinyl leukotriene receptor 2)
- TRIM24 (tripartite motif containing 24)
- ITPR2 (inositol 1,4,5-trisphosphate receptor type 2)
- NFIA (nuclear factor I A)
- IFNG (interferon gamma)
- ADAM17 (ADAM metallopeptidase domain 17)
- KMT2C (lysine methyltransferase 2C)
- PRKACG (protein kinase cAMP-activated catalytic subunit gamma)
- TGFB3 (transforming growth factor beta 3)
- FLNC (filamin C)
- RECQL4 (RecQ like helicase 4)
